GO0030833 regulation of actin filament polymerization
Rattus norvegicus, miEAA, miRWalk GO mature

microRNAs (3):
- rno-miR-132-3p
- rno-miR-212-3p
- rno-miR-335
